Organism: Rattus norvegicus
Source: Gene Ontology annotations
Aspect: biological process
Further genes annotated only to more specific terms: 1031
Evidence codes: IBA biological aspect of ancestor; IEA electronic annotation; ISO sequence orthology; ISS sequence or structural similarity

Genes annotated directly (7):
- Abl1 (ABL proto-oncogene 1, non-receptor tyrosine kinase): acts upstream of or within, ISO | involved in, IEA
- Abl2 (ABL proto-oncogene 2, non-receptor tyrosine kinase): acts upstream of or within, ISO | involved in, IEA
- Crb2 (crumbs cell polarity complex component 2): involved in, ISO
- Hey1 (hes-related family bHLH transcription factor with YRPW motif 1): involved in, IBA
- Hey2 (hes-related family bHLH transcription factor with YRPW motif 2): involved in, IBA
- Nxn (nucleoredoxin): involved in, IEA; ISO
- Ubiad1 (UbiA prenyltransferase domain containing 1): involved in, ISS

Genes annotated directly: acts upstream of or within, ISO (13):
- Abcc9 (ATP binding cassette subfamily C member 9)
- Apoe (apolipoprotein E)
- Arid2 (AT-rich interaction domain 2)
- Glmn (glomulin, FKBP associated protein)
- Kcnj1 (potassium inwardly-rectifying channel, subfamily J, member 1)
- Kcnj8 (potassium inwardly-rectifying channel, subfamily J, member 8)
- Kdm6a (lysine demethylase 6A)
- Ndufs6 (NADH:ubiquinone oxidoreductase subunit S6)
- Poglut1 (protein O-glucosyltransferase 1)
- Slitrk5 (SLIT and NTRK-like family, member 5)
- Sp2 (Sp2 transcription factor)
- Speg (striated muscle enriched protein kinase)
- Wdpcp (WD repeat containing planar cell polarity effector)

Genes annotated directly: involved in, IEA (5):
Epas1, Hspg2, Slc2a10, Lama1, Hif1a

GO term: circulatory system development
The process whose specific outcome is the progression of the circulatory system over time, from its formation to the mature structure. The circulatory system is the organ system that passes nutrients (such as amino acids and electrolytes), gases, hormones, blood cells, etc. to and from cells in the body to help fight diseases and help stabilize body temperature and pH to maintain homeostasis.
Identifier: GO:0072359
Parent terms: is a system development; is a animal gross anatomical part developmental process
Child terms with annotated genes: vasculature development (585); heart development (705)
